embryonic antennal sense organ
Drosophila melanogaster, FlyBase phenotype annotations (phenotypic class, or the anatomical structure affected)

Sense organ of the embryonic antennal segment that gives rise to the dorsal organ of the larval head. It is posterior to the embryonic brain by stage 13 and migrates ventrally and anteriorly to establish its final position, dorsal to the terminal organ, by stage 17.

Identifier: FBbt:00005568
Synonyms: embryonic dorsal organ
Parent terms: is a antennal sense organ; is a anterior ectoderm derivative; part of embryonic antennal segment

Genes whose perturbation gives this phenotype (3):
- amos (absent MD neurons and olfactory sensilla): amos<1> PMID:17260155
- ato (atonal): ato<1> PMID:17260155
- nej (nejire): nej<Q7> PMID:9832527; nej<TA57> PMID:9832527
